acute pyelonephritis
Homo sapiens, Rat Genome Database disease ontology annotations

Identifier: DOID:559
Parent terms: is a pyelonephritis
Evidence codes: IAGP association of genotype and phenotype; IEP expression pattern

Genes annotated directly (3):
- CXCL8 (C-X-C motif chemokine ligand 8): susceptibility, IAGP PMID:22325052
- CXCR2 (C-X-C motif chemokine receptor 2): susceptibility, IAGP PMID:22325052
- RBP4 (retinol binding protein 4): IEP PMID:20163326
